Organism: Homo sapiens
Source: GenCC gene-disease validity submissions

Genes (1):
- WDR81 (WD repeat domain 81): strong (autosomal recessive, Labcorp Genetics (formerly Invitae)) PMID:21885617 PMID:22686558; limited (autosomal recessive, G2P) PMID:21885617; strong (autosomal recessive, PanelApp Australia) PMID:21885617 PMID:28556411

Disease: cerebellar ataxia, impaired intellectual development, and dysequilibrium syndrome 2
Identifier: MONDO:0012430
